# GOBP_MONOATOMIC_ION_TRANSMEMBRANE_TRANSPORT

Organism: Mus musculus
Source: MSigDB 2026.2.Mm, GO biological process

monoatomic ion transmembrane transport

Members (1049):
Dmd, Calhm1, Grik2, Pten, Tspan13, Cd63, Faim2, Scn2a, Ap3d1, Casq2, Calm3, Fxyd7, Plcb1, Calml3, Trpm4, Stom, Gabrr3, Slc12a9, Apol7e, Snca, Slc30a9, Kcnq5, Slc8a3, Sumo1, Tgfb2,
Maip1, Hrh1, Cacna1c, Kcnab3, Alox5, Clic4, Cnga2, Atp13a3, Gp1bb, Slc25a14, Glp1r, Slc12a7, Asic2, Plch1, Akap6, Kcnn4, Snta1, Snx27, Kcns2, P2rx5, Cacng3, Letm2, Slc13a1, Slc17a8, Slc8b1,
Arf1, Ndufs4, Panx1, Kcnk4, Gpm6a, Hk1, Sec61a1, Romo1, Il4, Slc6a18, S100a6, Slc12a6, Ndufs7, Slc39a3, Grin3a, Rem1, Slc18a2, Bsnd, Atp5me, Ddit3, Steap3, Lck, Scn1a, Atp2b2, Heph,
Htr2b, Slc25a18, Slc38a5, Pex5l, Atp2a3, Slc6a4, Nipa1, Tmbim4, Pcyox1, Hcn1, Cnnm2, Slc5a3, Capn3, Pkd1l2, Trpm1, Itgav, Nalf1, Slc34a3, Grik3, C2cd6, Fbxo11, Kiss1r, Chp2, Nol3, Apol10a,
Kcnd3, Gabra3, Atp6v0a1, Hspa9, Slc41a1, Cacna1s, Abcc9, Gabra4, Kcna5, Cherp, Thy1, Slc34a1, Slc39a6, Kcnc2, Tmc6, Gabre, Atp5mg, Slc38a4, Ehd3, Anxa6, Hpn, Kcnk18, Arln, Ppp3ca, P2rx1,
Lamp1, Atp6v0d1, Cnga1, Abcb6, Cacng7, Slc30a1, mt-Nd4, Slc4a11, Tlr9, Slc26a4, Atp6v1c1, Sfxn5, Slc39a5, Clec4b1, Slc15a1, Slc24a3, Kcnj16, Tmem87a, Atp2c1, Oga, Clca2, Kcnab2, Cd4, Agrn, Camk2d,
Pde4d, Cacnb3, Chrna9, Cacnb4, Tmc7, Prss8, Gimap3, Asic5, Trdn, Slc26a3, Slc39a8, Calhm4, Abcc2, Ano8, P2ry12, Atp13a4, Kcnk10, Pik3c2a, Kcns3, Xcr1, Ndufv2, Slc5a5, Fxn, Atp6v1g3, Ano6,
Kcng4, Grid2, Kcnk1, Kcna10, Tmem175, mt-Nd3, Kcne3, P2rx7, Cacnb1, Slc9a1, Nedd4, Coro1a, Htr3a, Slc6a15, Slc4a10, Gpr89, Kcnmb1, Slc31a1, Mettl21c, Casr, Slc12a4, Slc5a4a, Tfrc, Slc4a8, Ppp3cb,
Trpv3, Scn8a, Scn4b, Mcu, Mcoln2, Kcne5, Amigo1, Gm28040, Slc5a6, Kcna7, Atp6v1g1, Dpp10, Slc36a1, Hrc, Kcnj5, Slc5a4b, Slc31a2, Tmem63c, Htr2a, Tmem38b, mt-Nd1, Gjc1, Ccr7, Ptafr, Cngb1,
Atp6v1e2, Hif1a, Ndufs3, Ndufv1, Micu2, Iscu, Cnga4, Scn2b, Kcnh1, Kcnj14, Grin2d, Kcnk3, Slc20a2, Gabrr2, Uqcrfs1, Lyn, Cracr2a, Adcyap1r1, Trpv2, Slc13a4, Gabrb3, Kcnj2, Lrrc8e, Trpc4, P2rx2,
Kcnv2, Slc30a10, Slc6a5, Slc25a28, Scn4a, Atp1a4, Slc4a7, Gpr39, Gabrr1, Plp1, Slc9b2, Slc5a10, Strit1, Scn9a, Grin3b, Lrrc8b, Atp2a1, Panx3, Wnk2, Gabrp, Cabp1, P2rx6, Catsper3, Vdac1, Drd1,
Gria1, mt-Nd2, Vdac3, Grin1, Kcna3, Slc1a6, Kcnh5, Cacna1a, Cx3cl1, Slc15a4, Slc25a25, Kcnk13, Rgs7, Clic1, Chrnb1, Chrnb4, Slc26a6, Atp5f1b, Slc18a1, Trpc7, Rangrf, Xcl1, Catsper4, Chrna5, Slc17a2,
Trpm3, Cacna2d3, Kcnb1, Kcna1, Kif5b, Ptpn6, Gp9, Hvcn1, Apol7b, Tmem163, Oprm1, Kcnj13, Tusc3, Akap5, Slc9a6, Hcn2, Fgf2, Slc4a2, Slc9a3, Trpm5, Plcg2, Kcnh6, Arc, mt-Co2, Atp6v1f,
Clcn1, Clcn7, Atp5pb, Asic1, mt-Nd6, Kcne1, Cbarp, Tmem63a, Ubqln1, Cacng8, Slc4a4, Chrnb3, Tesc, Atp6v1b1, Kcnq1, Slc30a7, Ppp3r2, Itpr3, Slc17a1, Cacng1, Slc39a13, Kcnh7, Best2, Pkd2l2, Cnnm4,
Atp1b2, Plcb3, Glra1, Bpifa5, Ccl21a, Atp2b4, Pik3cg, Kcng1, Stac, Ccn2, Sfxn4, Grina, Trpc5, Kcnt2, Calhm6, Ank2, Slc13a2, Hcn3, Atp4b, Slc6a20b, Ednrb, Ptpn22, Chgb, Atp2a2, Atp6v0d2,
Kcnn1, Tmc3, Ptprc, Slc8a2, Slc1a3, Calhm3, Apol7c, Fxyd1, Apol11b, Slc26a7, Sting1, Gper1, Cnga3, Rapgef3, Tmem63b, Plcl2, Steap2, Hcn4, Slc5a12, Grin2b, Cpox, Nr3c2, Slc6a1, Asic4, Scara5,
Chrne, Cox5a, Tpcn2, Trpa1, Catsper2, Atp6v1b2, Cacng2, Itpr2, Kcnk5, Bin1, Atp6v0e, Kcnj9, Trpc6, Ms4a1, Nherf2, Abcb7, Fcrl5, Uqcrh, Zdhhc13, Ctss, Ank3, Glra4, Gja1, Atp6v1c2, Ttyh1,
Slc17a7, Scnn1b, Adrb1, Drd2, Kcnj15, Slmap, Npsr1, Rnasek, Slc26a9, Slc6a3, Pml, Cxcl10, Pacc1, Ap3b2, Slc17a4, Kcnk7, Edn3, G6pdx, Slc19a1, Kcnma1, Tmem150c, Slc1a2, Prkg1, Cftr, Kcnk2,
Nipsnap2, Scnn1a, Slc9a8, Psen1, Psen2, Htr3b, Mmgt2, Slc26a5, Gpr35, Abl1, Slc30a2, Atp2b1, Ednra, Slc40a1, Ccdc51, Tomm40, Ndufa10, Piezo2, Chrm5, Kcng3, Kcnk15, Ttyh2, Bak1, Cacna1e, Ano9,
Calm1, Atg5lrt, Tmc8, Kcnj4, Tcaf1, Kcnd1, F2rl3, Slc12a3, Slc20a1, Atp5mc1, Chrna10, Tmem43, Commd1, Slc6a21, Surf1, Htr2c, Gopc, Snap25, Ikbkb, Adrb2, Lrrc8d, Grid1, Kcnk9, Ffar1, Atox1,
Atp6v0a2, Tmem38a, Slc25a11, Slc26a11, Unc80, Erln, Kcnip2, Kcnh4, Slc30a6, Catsper1, Slc11a1, Slc12a2, Nipal4, Chrna4, Slc25a27, P2rx4, Slc47a1, Asic3, Ppp3cc, Ubash3b, Clca3a1, Slc25a3, Ndufs2, Sphk2, Mfsd4b5,
Clca1, Slc6a9, Cab39, Ttyh3, Cyba, Slc12a1, Orai1, Jph3, Ucp1, Atp5mc3, mt-Nd4l, Slc41a2, Slc9a9, S100a1, Chrna6, Micu3, Kcnj11, Slc12a5, Fhl1, Gp1ba, Itgb3, Trpm6, Fxyd5, Ndufs8, Ywhae,
Pdpk1, Atp5pf, Tmc4, Nos1, Coa8, Slc24a5, Tmem168, Tmbim6, Diaph1, Scn1b, Kcnt1, Anxa5, Kcnip1, Apol8, Ccl3, Plcb2, Pirt, Scn3b, Chrnb2, Slc32a1, Cacng4, Flna, Slc6a16, Slc17a6, Wnt3a,
Fxyd4, Apol10b, Apol9b, Park7, mt-Nd5, Slc6a20a, Ano5, Mmgt1, Calhm5, Slc9b1, Ptger2, Slc6a6, Calm2, Nlgn3, Abcc3, Prnp, Slc5a11, Il13, Slc6a12, Atp5pd, Kcne4, Kcnh3, Slc38a2, Slc15a2, Ndufb7,
Ghitm, Stk39, P2ry6, Atp2c2, Aqp1, Slc25a13, Tmco3, Slc1a7, Kcnb2, Dlg1, Gabrb2, Cxcr3, Cacna1d, Pawr, Atp7a, Slc5a9, Apol11a, Clca3b, Slc4a5, Kcne2, Fyn, Clic6, Cox7a1, Scn7a, Kcnj3,
Atp6v0e2, Cxcl9, Nmur2, Grin2c, Kcnq2, Kcnip4, Gabrg2, Plce1, Tpcn1, Gnb2, Tmem65, Trpc1, Fgf13, Ccl21b, Kcnu1, Slc24a2, Wnk4, Nipal1, Slc6a8, mt-Atp8, Kcnq4, Oca2, Best3, Fxyd6, Clca4a,
Rgs9, Cox4i2, Clic5, Akap7, Slc9a7, Kcnn2, Cacng5, Tmem37, Grik5, Atp7b, Sfxn2, Ucp3, Taco1, Slc5a2, Trpc3, Asph, Slc30a5, Kel, Ptger3, Slc30a8, Hamp, Nek4, Vmp1, Stimate, Glra2,
Cd19, Clcn5, Myo5a, Kcna4, Slc25a4, Ano1, Ccr5, Prkce, Otop2, Rgn, Slc13a5, Tmco1, Kcnj8, Rgs4, Mrs2, Mcub, Abcb8, Slc25a23, Letm1, Grk6, Mtor, Micu1, Slc29a4, Ero1a, Phb2,
Tmem109, Atp6ap2, Edn1, Ano10, Tmem94, Casq1, Slc6a2, Fkbp1b, Slc47a2, Mmp9, Atg5, Kcnj12, Nipal2, Ptk2b, Slc1a1, Ndufa2, Clcn2, Fgf12, Slc41a3, Gabrb1, Atp6v1a, Fmr1, Cngb3, Kcnh8, Drd3,
Dmxl2, Ano4, Slc24a4, Sri, Ager, Mcur1, Aqp6, Fgf14, Stac3, Atp5f1a, Lrrc26, Agtr1a, Ptger4, Slc7a11, Slc25a22, Atp2b3, Cyc1, Mcoln1, Crbn, mt-Co3, Bdkrb1, Scn10a, Cav1, mt-Cytb, Ms4a2,
Kcnc3, Slc9a5, Vdac2, Slc46a1, Large1, Cacna1h, Ap3b1, Slc25a12, Afg3l2, Grik4, F2, Atp5f1e, Slc36a2, Plch2, Selenon, Ncs1, Atp1a1, Bhlha15, Tpte, Map3k7, Alg10, Pkd1l1, Bpifa1, Slc46a3, Clcn3,
Nipa2, Atp6v1d, Slc4a3, Dhrs7c, Nipal3, Atp6v0b, Piezo1, Cacna2d1, Slc6a19, Slc9a4, Atp6v0c, Ano7, Atp1b1, Kcnh2, Lrrc55, Scnn1g, Slc5a1, Oprl1, Nalcn, Slc26a8, Chp1, P2rx3, Ccl19, Atp1a3, Gria3,
Otop1, Cacna1f, Wnk1, Chrna2, Grin2a, Slc36a3, Ubr3, Dnm2, Slc11a2, Ngf, Sln, Atpsckmt, Ano2, Cacna2d4, Nherf1, Zfas1, Mcoln3, Fxyd3, Ntsr1, Gabrg1, Cacna1i, Cacna2d2, Clcn6, Ahr, Tmc1,
Slc25a37, Cacna1b, Grxcr1, Cemip, Bmp4, Trpm7, Slc9c1, Slc39a14, Gstm7, Atp6v1h, Slc9a2, Slc6a11, Orai3, Fkbp1a, Slc39a12, Ibtk, Kcnmb2, Atp4a, Gabrg3, Chrna7, Slc4a1, Trpv4, Slc35g1, Clic3, Stac2,
Kcnc1, Gabra6, Aplnr, Cav3, Tmem165, Kcnq3, Slc38a1, Stim2, Steap4, Chrna1, Ucp2, Kcnk12, Slc6a17, Oxsr1, Slc30a4, Trpv5, Apol9a, Kcnv1, Trpc2, Kcnj6, Sco1, Otop3, Slc48a1, Kcna2, Trpm2,
Lamp2, Calhm2, Nnt, Pln, Kcnrg, Kcnip3, G6pd2, Jsrp1, Best1, Ptgdr2, Slc39a1, Tmem120a, Clcc1, Sfxn3, Ryr3, Pkd2l1, Pkdrej, Pde4b, Mrln, Glrb, Scn5a, Slc26a1, Slc26a2, Gria4, Orai2,
Gimap5, Pkd1l3, Grm6, Slc4a9, Chrna3, Pcsk9, Bcl2, Clcnka, Magt1, Lrrc38, Gabra5, Chrng, Kcnc4, Tmc2, Ifng, Atp1b3, Mfsd8, Cacnb2, Gsto1, Hamp2, Abcc8, Ndufs1, Cachd1, Slc39a2, Slc24a1,
Ryr2, Lime1, Epo, Slc1a4, Gabrd, Cacng6, Atp5f1d, Slc25a5, Lhcgr, Pkd2, Slc18a3, Fxyd2, Clca3a2, Scn11a, Clca4b, Atp6v1g2, Atp13a5, Ptpn3, Kcnmb4, Tgfb1, Slc13a3, Mtnr1b, Slc16a1, Tmc5, Kcnj10,
Wwp2, Scn3a, Slc39a9, Fasl, Lrrc52, Lasp1, Stim1, Ppp3r1, Slc39a7, Gria2, Clcn4, Spg7, Slc6a14, Ctns, Slc5a8, Trpv1, mt-Atp6, Kcng2, Glra3, Gabra2, Gjc2, Slc23a1, Nppa, mt-Co1, Ryr1,
Kcnd2, Wnk3, Opa1, Tcirg1, Tmbim1, Atp6v0a4, Kcnab1, Slc18b1, Gabra1, Reln, Plcg1, Slc12a8, Gabrq, Prkd1, Ywhaq, Osr1, Kcnf1, Gas6, Slc8a1, Grik1, Dysf, Akt1, Clcnkb, Atp5mc2, Slc39a11,
Unc79, Trpm8, Lrrc8c, Sfxn1, Itpr1, Gjd3, Apol7a, Kcnn3, Kcnk16, Nedd4l, Atp6v1e1, Kcnk6, Grm7, Kcna6, Plcl1, Slc39a4, Slc6a7, Atp1a2, Sestd1, Atp13a2, Kcnj1, Kcnmb3, F2r, Chd7, Atp12a,
Slc22a1, Abcc5, Slc30a3, Bax, Smdt1, Slc17a3, Lcn2, Trpv6, Slc28a3, Dpp6, Atp6ap1, Calca, Kcns1, Slc6a13, Cnksr3, Lrrc8a, Slc26a10, Oprk1, Chrnd, Cacna1g, Slc39a10, Pkd1, Slc34a2, Gp5

Exact source: GO:0034220
